GOBP_HAIR_FOLLICLE_MATURATION
Homo sapiens, MSigDB 2026.2.Hs, GO biological process

hair follicle maturation

Exact source: GO:0048820

Members (8):
CDH3, CTNNB1, FERMT1, GAL, NSUN2, SPINK5, TGFB2, WNT5A
